axonal loss
Homo sapiens, Harmonizome dataset HPO Gene-Disease Associations

A reduction in the number of axons in the peripheral nervous system. (Human Phenotype Ontology, HP_0003447)

Link: http://compbio.charite.de/hpoweb/showterm?id=HP:0003447
Set type: phenotype
Association: gene-phenotype associations by mapping disease genes to disease phenotypes
Measurement: association by data aggregation

Genes (8):
TYROBP MOCS1 FIG4 INF2 BAG3 TREM2 MOCS2 NDRG1
